Disease: congenital myasthenic syndrome 10
Species: Homo sapiens
Database: Rat Genome Database disease ontology annotations
Description: A congenital myasthenic syndrome characterized by autosomal recessive inheritance of a postsynaptic defect affecting endplate maintenance of the NMJ and development of limb-girdle weakness in the first decade of life that has material basis in homozygous or compound heterozygous mutation in the DOK7 gene on chromosome 4p16.
Identifier: DOID:0110668
Synonyms: CMS10; CMS Ib; congenital muscular dystrophy merosin-positive; congenital myasthenic syndrome type Ib; LGM
Parent terms: is a congenital muscular dystrophy; is a autosomal recessive disease; is a congenital myasthenic syndrome
Evidence codes: EXP inferred from experiment; IAGP association of genotype and phenotype; ISS sequence or structural similarity

Genes annotated directly (2):
- DOK7 (docking protein 7): EXP from CTD; IAGP from ClinVar; IAGP from OMIM; 18 more
- GYS1 (glycogen synthase 1): IAGP from ClinVar PMID:25741868
